Organism: Xenopus tropicalis
Source: Alliance of Genome Resources disease annotations
Evidence codes: IEA electronic annotation

Associated genes (1):
- gabra5 (gamma-aminobutyric acid (GABA) A receptor, alpha 5): implicated via orthology, IEA based on GABRA5 (Hsa)

Disease: developmental and epileptic encephalopathy 79
A developmental and epileptic encephalopathy characterized by onset in the first months of life of refractory seizures, severely impaired psychomotor development, hypomyelination, cerebral atrophy, and thinning of the corpus callosum that has material basis in heterozygous mutation in the GABRA5 gene on chromosome 15q12.
Identifier: DOID:0112215
Synonyms: DEE79; early infantile epileptic encephalopathy 79; EIEE79; GABRA5-RELATED CONDITION
Parent terms: is a early infantile epileptic encephalopathy; is a autosomal dominant disease; is a developmental and epileptic encephalopathy
